GO term: biogenic amine metabolic process
Species: Homo sapiens
Database: Gene Ontology annotations
Description: The chemical reactions and pathways occurring at the level of individual cells involving any of a group of naturally occurring, biologically active amines, such as norepinephrine, histamine, and serotonin, many of which act as neurotransmitters.
Identifier: GO:0006576
Synonyms: biogenic amine metabolism; cellular biogenic amine metabolic process
Parent terms: is a amine metabolic process
Child terms with annotated genes: histamine metabolic process (3); catecholamine metabolic process (30); polyamine metabolic process (16); biogenic amine biosynthetic process (28); phenylethylamine metabolic process (2)
Aspect: biological process
Evidence codes: IEA electronic annotation; TAS traceable author statement

Genes annotated directly (4):
- MAOA (monoamine oxidase A): involved in, TAS PMID:8211186
- OAZ1 (ornithine decarboxylase antizyme 1): involved in, IEA
- OAZ2 (ornithine decarboxylase antizyme 2): involved in, IEA
- SULT1B1 (sulfotransferase family 1B member 1): involved in, TAS PMID:9443824

Further genes annotated to more specific terms (48):
AANAT, ALDH2, AMD1, AOC1, ASMT, ATP7A, AZIN1, AZIN2, COMT, DAO, DBH, DDC, DHPS, DRD1, DRD2, DRD3, EDNRA, GATA3, GCH1, HDC, HNMT, INSM1, KL, LRTOMT, MAOB,
NPR1, OAZ3, ODC1, PAH, PAOX, PNMT, PRG3, PRKN, RNF180, SAT1, SAT2, SATL1, SLC1A1, SMOX, SMS, SNCA, SNCAIP, SRM, SULT1A1, SULT1A3, SULT1A4, TGFB2, TH
